benzaldehyde
Homo sapiens, DSigDB

Evidence: text mining of abstracts

Genes named with it (8):
- DECR1 (2,4-dienoyl-CoA reductase 1): PMID 20833259, 22742413, 24269309, 23093176, 21395287, 24509923
- CYLD (CYLD lysine 63 deubiquitinase): PMID 23901532, 23061378, 20939563, 24745261, 24162012, 23679582
- AOX1 (aldehyde oxidase 1): PMID 23358259, 21705476, 22279051, 22279051, 20219653
- CFB (complement factor B): PMID 23791428, 21942384, 23330659, 24689460, 23679582
- CXCR1 (C-X-C motif chemokine receptor 1): PMID 24109364, 20013773, 22168689, 23061378, 24611564, 24622994
- ALDH1B1 (aldehyde dehydrogenase 1 family member B1): PMID 21140150, 24061865, 23285706, 20699116, 20171064
- AKR1B1 (aldo-keto reductase family 1 member B): PMID 20457944, 24704039, 21184752, 23042182, 21720846, 23912116
- RHO (rhodopsin): PMID 21705476, 24269309, 24496463, 24217249, 24217249, 22279051
